Organism: Homo sapiens
Source: ChEA3 tissue library, hematopoietic
Content: genes co-expressed with the factor in samples of this tissue

Co-expressed genes (300):
NDUFB4P3, ZBED8, PFN1P3, HPX, RP11-605P22.1, HSPBAP1, AC009299.5, ADAM20, SLC4A7, CHST14, AC006335.2, TCEA1P4, AC013286.1, BNIP3P40, FXNP1, PUDPP3, FETUB, RP11-397J20.1, GS1-594A7.5, AP000435.3, AC010184.1, RP3-405J10.2, BNIP3P25, SEPTIN7P6, RP11-460N20.7,
RPL7P14, RP11-119F19.4, RECQL5, MTCO3P38, ZNF226, NCOA1, KB-1090H4.2, AC008984.6, ZNF804A, LSG1, GABPA, PBX1, RPS18P9, PTPN5, EDNRB, RP11-318A15.7, FBXO22, RPS15AP12, KAT14, RP11-725G5.3, FRY, SEC14L1P1, KRT18P57, HSPE1P27, AC243734.1,
RP11-305O4.2, RP11-616M17.1, KDM6A, MTCO1P27, ANKS6, TWSG1, NHLRC2, UBE2A, BAZ2B, OR4H6P, PRDX3P1, RP11-402G3.3, CHRM4, EQTN, SYAP1, AXL, DYRK1A, GHRH, SPRY2, NEUROG2, KCNIP1, CCNJP2, RP3-508D13.1, RP11-16E23.4, RP11-447H19.1,
RP1-7G5.5, ZNF584, DNAJC24, RP11-117N2.2, RPL31P60, ZNF75BP, RP11-508N22.9, THSD7A, LRRC18, GARIN5B, KRT18P6, RBM19, SLC12A6, TPO, OR10A6, ASAP1, WDR73, AGK, PCNPP2, DSPP, CTD-2649C14.1, BEST4, ABHD17B, ZNF182, FAM216B,
RP11-863K10.4, AC112497.1, GLB1L, RP11-343C2.9, CYP1A1, ADAM33, MORC1, RP11-420L9.2, RP11-752P2.1, SNRPGP11, ARMCX3, RTN3P1, RAB6C-AS1, RP11-1118M6.2, RP11-69H14.9, RP11-356M17.1, RP11-566F5.2, MLYCD, RP11-113C12.8, WFDC12, TRIM60P18, AC254952.1, RP11-130N24.2, PTH2, FREM1,
QRSL1P3, IVD, RP5-994D16.12, AF228730.13, OR4C2P, VASH1, KCND3, AC007327.6, AMD1P3, PTS, ERP29P1, PIK3CB, RP11-613C6.4, ADORA2B, IGHV3OR16-11, EIF4A2P3, COX6B1P3, HABP2, TPRA1, PCDHB14, PIP4K2A, HNRNPA3P1, FAM86C2P, ZNF160, PHKG2,
CTC-543D15.1, SCGB2A2, RPL10AP1, CEP76, RP11-467P22.5, KCNRG, KANK4, SLC8A3, SNRPCP6, RP11-756P10.3, CTD-2542C24.14, MAGEE1, SMIM45, ATXN7, MUC1, NDUFB4P11, CTD-2562G15.2, DFFA, PDZD8, RP11-374M1.7, TAS2R12P, HSPA8P1, ZNF101, NIPSNAP2, MFAP2,
CTB-23I7.1, CH17-260O16.1, CHIAP2, AC010240.2, ZNF714, CD69, UBE2V1P2, UGT1A7, RP11-261C10.7, PRPF3, SPECC1L-ADORA2A, ZNF655, AP000620.1, CHAD, RAP1AP, GAPDHP19, CIAO1, RP11-616K22.1, LLNLF-176F2.1, TOP6BL, CTD-2006C1.13, KANSL1L, LDHAP5, NECAB3, ATP8B1,
TIMM23, ZNF669, RP1-179N16.3, OR11H7, CFAP263, AC096949.1, SMG1P6, CPA5, LRRTM2, SNRPCP10, DDIAS, RP11-566F5.1, RNF6, BP-2171C21.6, OR13C2, ZEB2P1, DONSON, THOC1, IRGQ, DNAJC27, ZNF704, RP11-615J4.4, TMPRSS11D, VN2R17P, CH17-124M20.1,
SLC3A1, TMEM163, RPL39P6, PCNAP3, CLNK, DND1P1, SLC25A42, AC104651.3, AC005307.3, PHF20, RBL1, ZNF776, NAPG, RP11-80H18.3, HCCS, SUMO2P12, SEMA4A, ZNF551, NCOA2, SLC30A7, SNX16, TIPARP, SAT1, COX18, POLG2,
RP11-438N5.4, RP11-71B7.1, ZNF623, AC141586.5, SMIM19, AC243945.1, HTR3B, PPM1J, RP3-347M6.1, CTC-448F2.3, NMUR1, CTF1, FKBP14, FAM27D1, RING1, MAP3K5, H4C16, MTCP1, ZNF114, TRMT10B, CLK1, SDR42E2, ZNF345, CIBAR1P2, FGD5,
POPDC1, COLGALT1, DDX25, SGCZ, NTF3, FBXL17, CCN5, RP11-481H12.1, SLC13A4, KRT18P16, BTF3P15, CCDC192, RP11-440K22.1, LYG2, SLC25A43, ZNF549, RTP1, PLIN5, CTD-2021K4.1, ZNF75D, RP11-340I6.6, SRSF6, FAM131A, STXBP5, LY6G6E

Transcription factor: ZNF700 (zinc finger protein 700)
